Life stage: 7-days post-L4 adult hermaphrodite Ce
Species: Caenorhabditis elegans
Database: WormBase development annotations
Description: At 20 Centigrade: 7-8 days after L4-adult molt. 10-11 days after first cleavage.
Identifier: WBls:0000671
Parent terms: is a occurrent; is a C. elegans life stage occurring during adulthood; part of adult hermaphrodite Ce

Genes expressed at this stage (1):
- Y56A3A.16 (Rubicon Homology domain-containing protein): WBPaper00059161
